West Nile fever
Homo sapiens, Alliance of Genome Resources disease annotations

A viral infectious disease that results in infection, has material basis in West Nile virus (Orthoflavivirus nilense), which is transmitted by Culex and transmitted by Aedes mosquitoes. The infection has symptom fever, has symptom sore throat, has symptom headache, has symptom body ache, has symptom nausea, has symptom maculopapular rash and has symptom vomiting.

Identifier: DOID:2366
Synonyms: West Nile fever meningitis; West Nile Fever meningoencephalitis; West Nile Fever Myelitis; WEST NILE VIRUS, SUSCEPTIBILITY TO
Parent terms: is a Flavivirus Infections; is a Arbovirus Encephalitis
Evidence codes: IAGP association of genotype and phenotype; IEP expression pattern

Associated genes (4):
- CCR5 (C-C motif chemokine receptor 5): implicated, IAGP
- KIR3DS1 (killer cell immunoglobulin like receptor, three Ig domains and short cytoplasmic tail 1): implicated, IAGP PMID:23220498
- RFC1 (replication factor C subunit 1): implicated, IAGP PMID:21881118
- S100B (S100 calcium binding protein B): marker, IEP PMID:19790244
